# LONAZOLAC

Organism: Homo sapiens
Source: Probes & Drugs

Targets (4):
- DRD2 (dopamine receptor D2): biochemical pActivity 6.08
- PTGS1 (prostaglandin-endoperoxide synthase 1): biochemical pActivity 4.72
- KDM4E (lysine demethylase 4E): biochemical pActivity 4.55
- FFP: biochemical pActivity 4.35
